PHENYLAMINOIMIDAZO(1,2-ALPHA)PYRIDINE
Homo sapiens, Probes & Drugs

Targets (9):
- CCNB1 (cyclin B1): biochemical pActivity 6.41
- CCNB2 (cyclin B2): biochemical pActivity 6.41
- CCNB3 (cyclin B3): biochemical pActivity 6.41
- CCND1 (cyclin D1): biochemical pActivity 5.87
- CCNE1 (cyclin E1): biochemical pActivity 6.25
- CCNE2 (cyclin E2): biochemical pActivity 6.25
- CDK1 (cyclin dependent kinase 1): biochemical pActivity 6.41
- CDK2 (cyclin dependent kinase 2): biochemical pActivity 6.25
- CDK4 (cyclin dependent kinase 4): biochemical pActivity 5.87
